# SATB1

Organism: Homo sapiens
Source: Harmonizome dataset Pathway Commons Protein-Protein Interactions
Set type: interacting protein
Association: protein-protein associations from low-throughput or high-throughput protein-protein interaction data
Measurement: association by data aggregation

SATB homeobox 1. This gene encodes a matrix protein which binds nuclear matrix and scaffold-associating DNAs through a unique nuclear architecture. The protein recruits chromatin-remodeling factors in order to regulate chromatin structure and gene expression. Multiple transcript variants encoding different isoforms have been found for this gene. [provided by RefSeq, Sep 2010] (NCBI Entrez Gene Database, 6304)

Genes (149):
ALYREF, ASF1A, AZU1, BANF1, BAZ1A, C19orf53, CASP6, CBX4, CHD3, CHD4, CIRBP, CMSS1, CTBP1, CTNNB1, CTSG, CUX1, DAZAP1, DNAJC9, DR1, DRAP1, EP300, ERI1, FOXK1, FTSJ3, GATA3,
GPATCH4, GTF2I, H1-10, H1-2, H1-3, H1-5, H4C6, HDAC1, HDAC2, HMGA1, HMGB1, HMGB2, HMGB3, HNRNPA0, HNRNPAB, HNRNPC, HNRNPD, HNRNPDL, HNRNPU, HP1BP3, HSPA8, KAT2B, LIG3, LYZ, MGME1,
MNDA, MPG, MPO, MSH2, MSH3, MTA2, PARP1, PCBP1, PIAS1, PIAS3, PIAS4, PML, PNKP, POLG, POLR1C, POLR2E, POLR2H, POLR2J, POLR3A, POLR3B, POLR3C, POLR3D, POLR3F, POLRMT, POU2F1,
PRKDC, PSIP1, PTBP1, RALY, RBM39, RBMS1, RBMX, REPIN1, RFC1, RFC2, RFC3, RFC4, RFC5, RNASE3, RPA1, RPA2, RPA3, RPL17, RPL23, RPL23A, RPL24, RPL31, RPL35, RPL36A, RPL37,
RPL38, RPL4, RPS10, RPS11, RPS13, RPS14, RPS15A, RPS18, RPS2, RPS23, RPS24, RPS25, RPS26, RPS28, RPS3, RPS4X, RPS6, RPS7, RPS8, RSL1D1, SET, SIN3A, SIRT1, SMARCA5, SMARCAL1,
SNRPA1, SNRPB2, SNRPD2, SNRPD3, SRP14, SRP9, SSBP1, SUB1, SUMO1, SUMO3, SYNE1, TAL1, TFAM, TOP1, TOPORS, UBA52, UBC, UBE2I, UBR5, XPA, XRCC1, XRCC5, XRCC6, YBX1

Link: http://www.ncbi.nlm.nih.gov/gene/6304
